# regulation of cytoplasmic translational initiation in response to stress

Organism: Bos taurus
Source: Gene Ontology annotations
Aspect: biological process
Evidence codes: ISS sequence or structural similarity

Modulation of the frequency, rate or extent of cytoplasmic translational initiation as a result of a stimulus indicating the organism is under stress. The stress is usually, but not necessarily, exogenous (e.g. temperature, humidity, ionizing radiation).

Genes annotated directly (1):
- IMPACT (impact RWD domain protein): involved in, ISS

Identifier: GO:1990611
Parent terms: is a regulation of translational initiation in response to stress; is a regulation of cytoplasmic translational initiation; is a regulation of cytoplasmic translation in response to stress
